Organism: Drosophila melanogaster
Source: FlyBase gene groups

Members (1):
- AdoR (Adenosine receptor)

Gene group: Purine gpcrs (P2YR)
Identifier: FBgg0000085
Parent terms: subgroup of Class a gpcrs (GPCR-A)
